Organism: Homo sapiens
Source: Harmonizome dataset HMDB Metabolites of Enzymes
Set type: metabolite
Association: protein-metabolite associations by manual literature curation
Measurement: association by literature curation

Genes (77):
PLA2G4D, PLA2G2A, ABCB4, PITPNM1, PLD1, ATP11C, PLSCR1, LPCAT2, PEBP1, ATP8B1, ATP8A2, PLB1, LPCAT1, PLSCR4, SGMS1, PEMT, ATP8B4, ATP8B2, PLA2G5, LYPLA2, LYPLA1, PLA2G2C, PLA2G6, PLA2G4F, BDH1,
PITPNB, ATP9A, PITPNM2, SGMS2, CHKA, PLD4, PITPNA, PLCD3, ATP11A, CHPT1, ARFGAP1, PLA2G12A, PLA2G12B, SCGB1A1, PLD3, PLD6, PLA2G10, PLA2G2E, PITPNM3, PLSCR5, APOA5, PTDSS1, PLA2G1B, ATP10A, PLA2G15,
ATP10D, PLA2G4B, PCYT1B, PLSCR3, PLA2G4C, PLD2, ATP10B, LCAT, LRAT, PLTP, PCYT1A, PLA2G4A, PLSCR2, PNPLA6, MOGAT2, ATP8B3, CLC, ATP8A1, PCTP, ATP11B, PLA2G2D, PLA2G4E, PLA2G3, PLA2G2F, PEBP4,
CEPT1, LPCAT3

Gene set: PC(18:4(6Z,9Z,12Z,15Z)/14:1(9Z))
Link: http://www.hmdb.ca/metabolites/HMDB08230
